GO term: negative regulation of epidermal cell differentiation
Species: Macaca mulatta
Database: Gene Ontology annotations
Description: Any process that stops, prevents, or reduces the frequency, rate or extent of epidermal cell differentiation.
Identifier: GO:0045605
Synonyms: down regulation of epidermal cell differentiation; down-regulation of epidermal cell differentiation; downregulation of epidermal cell differentiation
Parent terms: is a negative regulation of epithelial cell differentiation; is a regulation of epidermal cell differentiation; is a negative regulation of epidermis development
Regulates: negatively regulates epidermal cell differentiation
Child terms with annotated genes: negative regulation of keratinocyte differentiation (4)
Aspect: biological process
Evidence codes: IEA electronic annotation

Genes annotated directly (2):
- DLL1 (delta like canonical Notch ligand 1): involved in, IEA
- GDF3 (growth differentiation factor 3): involved in, IEA

Further genes annotated to more specific terms (4):
EXTL3, LOC716890, SHOC2, SRSF6
